Organism: Mus musculus
Source: Gene Ontology annotations
Aspect: biological process
Evidence codes: IMP mutant phenotype

Genes annotated directly (5):
- Esr1 (estrogen receptor 1 (alpha)): acts upstream of or within, IMP (occurs in ovary follicle) PMID:10976058
- Gpr149 (G protein-coupled receptor 149): acts upstream of or within, IMP PMID:19887567
- Gas2 (growth arrest specific 2): acts upstream of or within, IMP PMID:27734842
- Scaper (S phase cyclin A-associated protein in the ER): acts upstream of or within, IMP PMID:32510560
- Foxo3 (forkhead box O3): acts upstream of or within, IMP PMID:14978268

Further genes annotated to more specific terms (6):
- Bmpr1b (bone morphogenetic protein receptor, type 1B)
- Ereg (epiregulin)
- Nppc (natriuretic peptide type C)
- Npr2 (natriuretic peptide receptor 2)
- Ptx3 (pentraxin related gene)
- Tnfaip6 (tumor necrosis factor alpha induced protein 6)

GO term: antral ovarian follicle growth
Increase in size of antral follicles due to cell proliferation and/or growth of the antral cavity.
Identifier: GO:0001547
Parent terms: is a developmental process involved in reproduction; is a ovulation cycle process; is a developmental growth; part of ovarian follicle development
Child terms with annotated genes: cumulus cell differentiation (2); ovarian cumulus expansion (4)
